NEK2 (NIMA related kinase 2)
Homo sapiens, KEA3, Cheng.KSIN library

Content: kinase-substrate interactions compiled by Cheng and colleagues

Substrates (33):
RPS6KA2 PCM1 TMSB4XP8 NDC80 ZYX MTA1 YWHAH HLCS PSMA6 CNTROB PRKCD SMPX BCL3 CEP250 TRIP10 EIF4ENIF1 SRSF1 STIP1 PPP1CC SGO1 MAP2K7 SAFB2 UBB SERBP1 CSDC2
HCLS1 ASAP2 PPP1R13L ETS1 PSMC3 TRIM24 SRXN1 CRK
